# RNA polymerase II intronic transcription regulatory region sequence-specific DNA binding

Organism: Schizosaccharomyces pombe
Source: Gene Ontology annotations
Aspect: molecular function
Evidence codes: IPI physical interaction

Binding to an RNA polymerase II intronic DNA sequence that regulates the transcription of the transcript it is contained within.

Genes annotated directly (1):
- pho7 (transcription factor Pho1): enables, IPI with pho1 PMID:31010807

Identifier: GO:0001162
Parent terms: is a RNA polymerase II transcription regulatory region sequence-specific DNA binding; is a intronic transcription regulatory region sequence-specific DNA binding
